GO term: nucleosomal DNA binding
Species: Aspergillus nidulans FGSC A4
Database: Gene Ontology annotations
Description: Binding to the DNA portion of a nucleosome.
Identifier: GO:0031492
Parent terms: is a chromatin DNA binding; is a nucleosome binding
Aspect: molecular function
Evidence codes: IBA biological aspect of ancestor; IEA electronic annotation

Genes annotated directly (3):
- hhoA: enables, IBA
- ANIA_02278 (putative RSC complex subunit (Sth1)): enables, IEA
- ANIA_03834 (uncharacterized protein): enables, IBA
